Organism: Homo sapiens
Source: Enrichr library DisGeNET
Set type: genes associated with a disease
Resource: https://www.disgenet.org

Genes (10):
- OXTR (oxytocin receptor)
- CYP11A1 (cytochrome P450 family 11 subfamily A member 1)
- NR3C1 (nuclear receptor subfamily 3 group C member 1)
- BMP15 (bone morphogenetic protein 15)
- CYP2B6 (cytochrome P450 family 2 subfamily B member 6)
- BRD2 (bromodomain containing 2)
- NEUROG3 (neurogenin 3)
- FSHR (follicle stimulating hormone receptor)
- AMHR2 (anti-Mullerian hormone receptor type 2)
- AMH (anti-Mullerian hormone)

Set: Anovulatory (finding)
